Organism: Homo sapiens
Source: Enrichr library DisGeNET
Set type: genes associated with a disease
Resource: https://www.disgenet.org

Genes (246):
SLC29A3, SEC23B, HBA2, PEPD, HFE, ABCB11, MAN2B1, NCF1, TET2, GLB1, GATA1, GPC3, CD27, STEAP3, SLC4A11, FAH, TNFSF11, STOM, ITK, PIK3CA, CD28, GPIHBP1, PSMB8, MMUT, KLF1,
NLRP1, FERMT3, TP53, NBEAL2, NOTCH1, ZAP70, IL2RA, DPM1, PKLR, VEGFA, AKR1D1, RNASEH2A, CLCN7, DYNC2LI1, HBB, LPL, PEX7, ANK1, RNU4ATAC, SCYL1, IL2RG, AGPAT2, APP, HJV, ARSB,
SNX10, RAG1, HGSNAT, SBDS, GP1BA, IFT172, PKHD1, TCIRG1, PNP, LPIN2, RHAG, BSCL2, LIG4, NFKB1, KCNN4, LYST, FAT4, TNFRSF1A, GPC4, NEU1, BCL6, MKS1, MAPT, TPP2, ATP6AP1,
AP3B1, PHKG2, APC, HAMP, MS4A1, CALR, F5, FMO3, APOC2, CDAN1, IGH, ICOS, AHR, CASP8, CTLA4, PRF1, USB1, CASP10, DNASE2, GLRX5, TMEM67, PSEN1, ABCA1, TNFRSF13C, ADA2,
FASLG, CA2, HLA-DRB1, ATM, ASAH1, HBG2, BPGM, FUCA1, RUNX1, CLDN1, IDS, GFI1B, CASR, SAMD9L, THPO, CARD11, TALDO1, GNPTAB, CDIN1, NRAS, DGUOK, ALDOA, GALE, PEX2, GAA,
CC2D2A, SGSH, GBA1, XIAP, BRAF, SMPD1, CYBA, TNFRSF1B, HSD3B7, TNFRSF4, PIK3CD, APOE, CYBB, GNE, PIEZO1, CAVIN1, CD81, SPTB, MVK, ABCG8, HBA1, MST1, ITCH, FAS, SLC2A1,
NAGLU, GUSB, MCM4, OTC, CCBE1, PSAP, NCF2, DOLK, GNS, DDRGK1, TCF4, AP3D1, CYP1A2, TNFRSF13B, RMRP, ABCB4, B2M, LIPA, SH2D1A, CCND1, SLC4A1, UMPS, AKT1, IL7R, TNFRSF8,
GATA2, MPL, VPS33A, SLC39A4, GPI, PRKCD, RAB27A, BCR, APOA1, HK1, CYP7B1, DCDC2, PHYH, VMA22, SUMF1, PTPRC, KCNH1, ABCD3, BTD, BDKRB1, PDGFRA, NLRP3, BCL2, ABL1, SLC17A5,
TPI1, MECOM, DCLRE1C, HBG1, EIF2AK1, NLRC4, ADA, CHD7, FGA, CD19, CTNS, CPOX, TNFSF12, LBR, ATP7B, IDUA, ABCG5, IL1RN, RAG2, VPS45, UROS, ERCC6, KRAS, NPC2, JAK2,
COX4I2, ERCC8, FLT3, G6PC3, ADAMTS3, PIGM, GPR35, LYZ, RPGRIP1L, ATP8B1, NPC1, SH2B3, CD40LG, SCARB2, CR2, OCLN, MEFV, NFKB2, ALG1, SLC7A7, HLA-DQB1

Set: Splenomegaly
